Relations of Homo sapiens MIR142 in curated interaction databases, through Pathway Commons

MIR142 interacts with AGO2 (BioGRID) [PMID 29955039].